# WAARDENBURG SYNDROME, TYPE 4A

Organism: Homo sapiens
Source: DisGeNET, all sources
Class: Disease or Syndrome

Score 0.3 or more (4):
EDNRB EDN3 SOX10 MITF

Score 0.1 to 0.3 (1):
POLR2F

Score below 0.1, mostly text-mined (7):
- PAX3 (paired box 3)
- RET (ret proto-oncogene)
- SOX9 (SRY-box transcription factor 9)
- SRY (sex determining region Y)
- ZEB2 (zinc finger E-box binding homeobox 2)
- SOX8 (SRY-box transcription factor 8)
- ADGRV1 (adhesion G protein-coupled receptor V1)

UMLS: C1848519
